Disease: Parkinson's Disease 5
Species: Rattus norvegicus
Database: Rat Genome Database disease ontology annotations
Identifier: DOID:9006626
Synonyms: PARK5; Parkinson Disease 5
Parent terms: is a Parkinson's disease
Evidence codes: ISO sequence orthology

Genes annotated directly (3):
- Gjb3 (gap junction protein, beta 3): ISO from ClinVar
- Uchl1 (ubiquitin C-terminal hydrolase L1): ISO from OMIM; ISO from ClinVar PMID:10563640
- Tuba8 (tubulin, alpha 8): ISO from ClinVar
